Activated T cell, Lung
Homo sapiens, CellMarker 2.0

Cell Ontology: CL:0000084
Papers: T-Cell Hyperactivation and Paralysis in Severe COVID-19 Infection Revealed by Single-Cell Analysis. Frontiers in immunology 2020 (PMID 33178221)
Tissue: Lung
Condition: normal

Marker genes (1):
- IL2RA (interleukin 2 receptor subunit alpha): reported as CD25; experiment (PMID 33178221)
